Organism: Homo sapiens
Source: Harmonizome dataset GeneRIF Biological Term Annotations
Set type: biological term
Association: gene-biological term associations from literature-supported statements describing functions of genes
Measurement: association by literature curation

Genes (299):
ABCA1, ABCA3, ABCC6, ABCC8, ACACB, ACE, ACYP2, ADCY5, ADIPOQ, AGTR1, AICDA, AKR1C3, AKT1, ALDH3A2, ALPL, AMELX, APOA1, APOB, APOBEC3F, APOBEC3G, APOC3, APOE, APP, AQP4, ARG1,
ATF7IP, ATMIN, ATOH1, ATXN3, B2M, BACE1, BAD, BAK1, BAX, BCL2, BCL2A1, BCO1, BECN1, BMP2, BMP4, BRCA1, C3, C5AR1, CA2, CAV1, CCN2, CD24, CD40, CD5, CD74,
CD9, CDC34, CDH1, CDK5, CDK5R1, CDK5R2, CDKAL1, CEACAM5, CEBPA, CEP55, CERT1, CES1, CFH, CFHR1, CFTR, CLCN4, CLIC4, COMT, CRNN, CRP, CRYBB2, CS, CSF3R, CST3, CTSG,
CXCL10, CYP11B1, CYP11B2, CYP19A1, CYP1A1, CYP21A2, CYP24A1, CYP27A1, CYP2C9, CYP2D6, DDR1, DICER1, DLL1, DNMT3A, DNMT3B, DOCK10, DSE, EGFR, EIF4EBP1, ENTPD1, ERBB2, ERCC2, ERCC3, ESR1, ESR2,
EZH2, F10, F11, F2, F8, F9, FABP4, FADD, FADS1, FADS2, FAP, FGF1, FGF2, FLT4, FNBP1L, FOXP3, FUT2, FUT2BP, GAD2, GBF1, GC, GH1, GLS, GRN, GSN,
GSTZ1, HAMP, HBB, HBG2, HELLS, HGF, HLA-B, HLA-DQB1, HOPX, HRAS, HSD11B1, HSD17B1, HSD17B12, HSD3B1, HSP90AA1, HSP90AB1, HTR2A, HTT, ID1, IL17A, IL18, IL2, IL6, IL6R, INS,
IRF5, ITGA3, ITGB1, ITGB2, JUP, KCNA3, KCNJ11, KCNQ1, KRT8, LAIR2, LALBA, LDHA, LDLR, LEPR, LETM1, LPA, LPL, LTC4S, MADD, MAPT, MBL2, MDM2, MIR124-1, MIR520D, MLXIPL,
MMP1, MMP14, MMP26, MPO, MRE11, MSH2, MTHFR, MTOR, MYC, MYF5, NBN, NEU1, NF1, NME1, NMNAT1, NMNAT2, NMNAT3, NT5E, PALLD, PAPPA, PCMT1, PDGFRB, PGF, PHYHD1, PIK3CA,
PIP, PKD1, PKM, PLA2G2A, PLAU, PLG, PLIN3, PLTP, PMEL, PMS2, POMC, PON1, PON2, PON3, PPARD, PPARG, PPARGC1A, PRDX1, PRNP, PROC, PRSS1, PRSS2, PTGDR2, PTGES, RAD50,
RAD51C, RALA, RB1, RBBP8, RBP4, RET, RGS2, RGS3, RHEB, RHOC, RNF128, RPS19, RPSA, RUNX1, RUNX2, SBDS, SDC1, SERPINE1, SETDB1, SH3KBP1, SHC1, SHH, SHMT1, SIGLEC11, SIGLEC14,
SIGLEC5, SIX1, SLC2A2, SLC30A8, SLC8B1, SMAD2, SMN1, SNAI1, SNCA, SOD1, SOX2, SPHK1, SRA1, SRD5A1, SRD5A2, STAT3, TAF4, TARDBP, TCF7L2, TERT, TET1, TET2, TFPI, TFRC, TGFB1,
TGFB2, THBD, THBS1, TIMP4, TKT, TKTL1, TMPRSS9, TNF, TNFRSF1A, TNMD, TP53, TRIM5, TWIST1, TWIST2, TXNIP, UCP3, UMOD, VCAM1, VIM, VKORC1, WNT1, WRN, XDH, YWHAZ

Gene list: conversion
